# reorganization of cellular membranes to establish viral sites of replication

Organism: Mus musculus
Source: Gene Ontology annotations
Aspect: biological process
Evidence codes: IEA electronic annotation; ISO sequence orthology

A process in intracellular membranes are reorganized by viral proteins that perturb membrane integrity and can cause an extensive rearrangement of cellular membranes, forming membranous webs, which are thought to be the site of replication or certain viruses, for example the HPV virus.

Genes annotated directly (1):
- Pi4ka (phosphatidylinositol 4-kinase alpha): involved in, IEA; ISO

Identifier: GO:0140754
Parent terms: is a symbiont-mediated perturbation of host membrane
